Kpna2 (karyopherin subunit alpha 2)
Mus musculus, TFLink, small-scale evidence

Targets (2):
- Klf4 (Kruppel-like transcription factor 4 (gut)): inferred by curator [TRRUST]; PMID 21664354, 29087512
- Klf2 (Kruppel-like transcription factor 2 (lung)): inferred by curator [TRRUST]; PMID 21664354, 29087512
